Gene set: Abnormal Nasolacrimal System Morphology
Species: Homo sapiens
Database: Harmonizome dataset DisGeNET Gene-Disease Associations
Link: https://www.disgenet.org/browser/0/1/0/C4025835
Set type: disease
Association: gene-disease associations curated from genetic association studies
Measurement: genetic association by data aggregation from genome-wide association and other genetic association studies

Genes (23):
- BCL10 (BCL10 immune signaling adaptor)
- BIRC3 (baculoviral IAP repeat containing 3)
- COX7B (cytochrome c oxidase subunit 7B)
- EYA1 (EYA transcriptional coactivator and phosphatase 1)
- FGFR1 (fibroblast growth factor receptor 1)
- FGFR2 (fibroblast growth factor receptor 2)
- FOXP1 (forkhead box P1)
- GJB6 (gap junction protein beta 6)
- HCCS (holocytochrome c synthase)
- IGH (immunoglobulin heavy locus)
- KAT6B (lysine acetyltransferase 6B)
- KIF11 (kinesin family member 11)
- KRAS (KRas proto-oncogene, GTPase)
- MALT1 (MALT1 paracaspase)
- MBTPS2 (membrane bound transcription factor peptidase, site 2)
- NDUFB11 (NADH:ubiquinone oxidoreductase subunit B11)
- PEX1 (peroxisomal biogenesis factor 1)
- PEX6 (peroxisomal biogenesis factor 6)
- PHGDH (phosphoglycerate dehydrogenase)
- PSAT1 (phosphoserine aminotransferase 1)
- PTDSS1 (phosphatidylserine synthase 1)
- SIX1 (SIX homeobox 1)
- TWIST1 (twist family bHLH transcription factor 1)
